Melanosis
Homo sapiens, Harmonizome dataset CTD Gene-Disease Associations

Link: http://ctdbase.org/detail.go?type=disease&acc=MESH:D008548
Set type: disease
Association: gene-disease associations by manual literature curation
Measurement: association by literature curation

Genes (69):
- PROC (protein C, inactivator of coagulation factors Va and VIIIa)
- HNRNPM (heterogeneous nuclear ribonucleoprotein M)
- LMNA (lamin A/C)
- RECQL (RecQ like helicase)
- CSPG4 (chondroitin sulfate proteoglycan 4)
- HLA-DQB1 (major histocompatibility complex, class II, DQ beta 1)
- EXT1 (exostosin glycosyltransferase 1)
- MAP4 (microtubule associated protein 4)
- TRAF4 (TNF receptor associated factor 4)
- SERPINE1 (serpin family E member 1)
- SKIC3 (SKI3 subunit of superkiller complex)
- RBPMS (RNA binding protein, mRNA processing factor)
- PDPK1 (3-phosphoinositide dependent protein kinase 1)
- CALD1 (caldesmon 1)
- IGFBP3 (insulin like growth factor binding protein 3)
- GSR (glutathione-disulfide reductase)
- CRP (C-reactive protein)
- MAP3K8 (mitogen-activated protein kinase kinase kinase 8)
- F7 (coagulation factor VII)
- ZEB1 (zinc finger E-box binding homeobox 1)
- PROS1 (protein S)
- SLC29A1 (solute carrier family 29 member 1 (Augustine blood group))
- TSPAN14 (tetraspanin 14)
- COL18A1 (collagen type XVIII alpha 1 chain)
- YIPF3 (Yip1 domain family member 3)
- ALG9 (ALG9 alpha-1,2-mannosyltransferase)
- RALGPS1 (Ral GEF with PH domain and SH3 binding motif 1)
- SERPINC1 (serpin family C member 1)
- PLG (plasminogen)
- EDF1 (endothelial differentiation related factor 1)
- SPSB3 (splA/ryanodine receptor domain and SOCS box containing 3)
- THBD (thrombomodulin)
- COL4A1 (collagen type IV alpha 1 chain)
- MT3 (metallothionein 3)
- FGG (fibrinogen gamma chain)
- TPI1 (triosephosphate isomerase 1)
- SLC11A2 (solute carrier family 11 member 2)
- PITX1 (paired like homeodomain 1)
- CDC16 (cell division cycle 16)
- QTRT1 (queuine tRNA-ribosyltransferase catalytic subunit 1)
- RCHY1 (ring finger and CHY zinc finger domain containing 1)
- ERCC1 (ERCC excision repair 1, endonuclease non-catalytic subunit)
- WDR19 (WD repeat domain 19)
- NUP93 (nucleoporin 93)
- E2F6 (E2F transcription factor 6)
- ALDOA (aldolase, fructose-bisphosphate A)
- FGA (fibrinogen alpha chain)
- SUZ12 (SUZ12 polycomb repressive complex 2 subunit)
- RAPGEF6 (Rap guanine nucleotide exchange factor 6)
- ELOA (elongin A)
- PKN2 (protein kinase N2)
- VARS2 (valyl-tRNA synthetase 2, mitochondrial)
- RNPS1 (RNA binding protein with serine rich domain 1)
- ATP6V0D1 (ATPase H+ transporting V0 subunit d1)
- PNKP (polynucleotide kinase 3'-phosphatase)
- AQP3 (aquaporin 3 (Gill blood group))
- DENND2B (DENN domain containing 2B)
- STK38L (serine/threonine kinase 38 like)
- TCEA2 (transcription elongation factor A2)
- PDE8A (phosphodiesterase 8A)
- PRDX2 (peroxiredoxin 2)
- RALBP1 (ralA binding protein 1)
- ITM2C (integral membrane protein 2C)
- SMARCD2 (SWI/SNF related BAF chromatin remodeling complex subunit D2)
- HSPA9 (heat shock protein family A (Hsp70) member 9)
- SMARCC1 (SWI/SNF related BAF chromatin remodeling complex subunit C1)
- PKD1 (polycystin 1, transient receptor potential channel interacting)
- CASP6 (caspase 6)
- FZR1 (fizzy and cell division cycle 20 related 1)
